Disease: metaphyseal dysplasia-maxillary hypoplasia-brachydactyly syndrome
Species: Xenopus laevis
Database: Alliance of Genome Resources disease annotations
Description: An osteochondrodysplasia characterized by metaphyseal flaring of long bones, enlargement of the medial halves of the clavicles, maxillary hypoplasia, variable brachydactyly, and dystrophic teeth that has material basis in heterozygous duplication of the RUNX2 gene on chromosome 6p21.1.
Identifier: DOID:0111513
Synonyms: MDMHB; METAPHYSEAL DYSPLASIA AND MAXILLARY HYPOPLASIA WITH OR WITHOUT BRACHYDACTYLY; metaphyseal dysplasia, maxillary hypoplasia, brachydactyly; metaphyseal dysplasia with maxillary hypoplasia and brachydactyly; metaphyseal dysplasia with maxillary hypoplasia with or without brachydactyly
Parent terms: is a brachydactyly; is a autosomal dominant disease; is a osteochondrodysplasia; is a Facies
Evidence codes: IEA electronic annotation

Associated genes (2):
- runx2.L (RUNX family transcription factor 2 L homeolog): implicated via orthology, IEA based on RUNX2 (Hsa)
- runx2.S (RUNX family transcription factor 2 S homeolog): implicated via orthology, IEA based on RUNX2 (Hsa)
